Organism: Xenopus tropicalis
Source: Gene Ontology annotations
Aspect: molecular function
Evidence codes: ISS sequence or structural similarity

Genes annotated directly (1):
- slc43a2 (solute carrier family 43 (amino acid system L transporter), member 2): enables, ISS

GO term: L-methionine transmembrane transporter activity
Enables the transfer of L-methionine from one side of a membrane to the other. L-methionine is 2-amino-4-(methylthio)butanoic acid.
Identifier: GO:0015191
Parent terms: is a L-amino acid transmembrane transporter activity; is a methionine transmembrane transporter activity
